Organism: Homo sapiens
Source: Harmonizome dataset LINCS KinomeScan Kinase Inhibitor Targets
Set type: small molecule
Association: kinase-small molecule associations by percent inhibition of kinase by small molecule
Measurement: chemical bioactivity

Genes (22):
- EGFR (epidermal growth factor receptor)
- MKNK2 (MAPK interacting serine/threonine kinase 2)
- BTK (Bruton tyrosine kinase)
- CSNK2A2 (casein kinase 2 alpha 2)
- CSNK2A1 (casein kinase 2 alpha 1)
- LTK (leukocyte receptor tyrosine kinase)
- HIPK4 (homeodomain interacting protein kinase 4)
- INSR (insulin receptor)
- TNK1 (tyrosine kinase non receptor 1)
- TNK2 (tyrosine kinase non receptor 2)
- BLK (BLK proto-oncogene, Src family tyrosine kinase)
- GAK (cyclin G associated kinase)
- PTK6 (protein tyrosine kinase 6)
- MAP4K4 (mitogen-activated protein kinase kinase kinase kinase 4)
- MKNK1 (MAPK interacting serine/threonine kinase 1)
- TXK (TXK tyrosine kinase)
- IGF1R (insulin like growth factor 1 receptor)
- TNIK (TRAF2 and NCK interacting kinase)
- DAPK1 (death associated protein kinase 1)
- MYO3B (myosin IIIB)
- DAPK2 (death associated protein kinase 2)
- DAPK3 (death associated protein kinase 3)

Set: HG-14-8-02
